Organism: Homo sapiens
Source: Enrichr library Rummagene transcription factors
Set type: gene sets mined from supplementary tables of open-access papers
Resource: https://rummagene.com/

Genes (78):
- VEGFA (vascular endothelial growth factor A)
- RRS1 (regulator of ribosome synthesis 1)
- GSS (glutathione synthetase)
- GADD45G (growth arrest and DNA damage inducible gamma)
- GCLC (glutamate-cysteine ligase catalytic subunit)
- EMCN (endomucin)
- UBE2K (ubiquitin conjugating enzyme E2 K)
- USP14 (ubiquitin specific peptidase 14)
- CXCL10 (C-X-C motif chemokine ligand 10)
- CDKN2C (cyclin dependent kinase inhibitor 2C)
- TXNRD1 (thioredoxin reductase 1)
- NOS2 (nitric oxide synthase 2)
- COL3A1 (collagen type III alpha 1 chain)
- GNG3 (G protein subunit gamma 3)
- SAT1 (spermidine/spermine N1-acetyltransferase 1)
- INMT (indolethylamine N-methyltransferase)
- NQO2 (N-ribosyldihydronicotinamide:quinone dehydrogenase 2)
- SQSTM1 (sequestosome 1)
- AKR1B10 (aldo-keto reductase family 1 member B10)
- PGD (phosphogluconate dehydrogenase)
- SAA2 (serum amyloid A2)
- CHORDC1 (cysteine and histidine rich domain containing 1)
- ID1 (inhibitor of DNA binding 1)
- SAA1 (serum amyloid A1)
- KCNMB4 (potassium calcium-activated channel subfamily M regulatory beta subunit 4)
- MRPS18B (mitochondrial ribosomal protein S18B)
- GABBR1 (gamma-aminobutyric acid type B receptor subunit 1)
- ABCC3 (ATP binding cassette subfamily C member 3)
- PAFAH1B1 (platelet activating factor acetylhydrolase 1b regulatory subunit 1)
- FTL (ferritin light chain)
- CCT7 (chaperonin containing TCP1 subunit 7)
- HSPA9 (heat shock protein family A (Hsp70) member 9)
- NQO1 (NAD(P)H quinone dehydrogenase 1)
- UGDH (UDP-glucose 6-dehydrogenase)
- ABCG2 (ATP binding cassette subfamily G member 2 (JR blood group))
- IFRD1 (interferon related developmental regulator 1)
- FXYD1 (FXYD domain containing ion transport regulator 1)
- SOCS3 (suppressor of cytokine signaling 3)
- EIF2S1 (eukaryotic translation initiation factor 2 subunit alpha)
- PSMD5 (proteasome 26S subunit, non-ATPase 5)
- ARHGEF3 (Rho guanine nucleotide exchange factor 3)
- SLC1A1 (solute carrier family 1 member 1)
- GSR (glutathione-disulfide reductase)
- SOD2 (superoxide dismutase 2)
- NRSN1 (neurensin 1)
- PSMD14 (proteasome 26S subunit, non-ATPase 14)
- BGLAP (bone gamma-carboxyglutamate protein)
- ACSL5 (acyl-CoA synthetase long chain family member 5)
- GSTO1 (glutathione S-transferase omega 1)
- RARS1 (arginyl-tRNA synthetase 1)
- SLC7A8 (solute carrier family 7 member 8)
- BDNF (brain derived neurotrophic factor)
- SLC16A2 (solute carrier family 16 member 2)
- IL1A (interleukin 1 alpha)
- RAMP2 (receptor activity modifying protein 2)
- NSMF (NMDA receptor synaptonuclear signaling and neuronal migration factor)
- GSPT1 (G1 to S phase transition 1)
- GCLM (glutamate-cysteine ligase modifier subunit)
- IL1B (interleukin 1 beta)
- CDKN1A (cyclin dependent kinase inhibitor 1A)
- NOCT (nocturnin)
- AKR1B15 (aldo-keto reductase family 1 member B15)
- EPHB4 (EPH receptor B4)
- EPHX1 (epoxide hydrolase 1)
- CD8B2 (CD8B family member 2)
- COPS5 (COP9 signalosome subunit 5)
- ATF4 (activating transcription factor 4)
- SRXN1 (sulfiredoxin 1)
- CHGB (chromogranin B)
- SLC7A11 (solute carrier family 7 member 11)
- CD8B (CD8 subunit beta)
- GHR (growth hormone receptor)
- CCT3 (chaperonin containing TCP1 subunit 3)
- PSAT1 (phosphoserine aminotransferase 1)
- ME1 (malic enzyme 1)
- S100A13 (S100 calcium binding protein A13)
- PTGS2 (prostaglandin-endoperoxide synthase 2)
- ABCC1 (ATP binding cassette subfamily C member 1 (ABCC1 blood group))

Gene list: PMC4552674-pone.0136569.s005.xlsx-Blad1-DOWNSTREAM MOLECULES OF NFE2L2 NFE2L2
Study: PMC4552674
